Set: PMC3470785-NIHMS377161-supplement-6.pdf-4-GFI1 GFI1
Species: Homo sapiens
Database: Enrichr library Rummagene transcription factors
Study: PMC3470785
Set type: gene sets mined from supplementary tables of open-access papers
Resource: https://rummagene.com/

Genes (26):
TNC, TLX1, GLI1, HSP90AA1, HNF4A, CXCL2, GLI2, HMGA1, ID1, ERAS, CXCL1, HSF2, GRINA, GLI3, HRAS, HHEX, HGF, CXCL3, HIF1A, HSPB1, RAPGEF1, FOXA1, HSP90AA4P, HOXA1, HEXB,
GSK3B
